# NFE2L1 (NFE2 like bZIP transcription factor 1)

Organism: Homo sapiens
Source: ChEA3 tissue library, heart
Content: genes co-expressed with the factor in samples of this tissue

Co-expressed genes (300):
ARMH3, BCL2L2, AMIGO1, SYNPO, UBE2D4, DUSP3, SDHA, NFS1, TMEM127, FOXO4, CBX7, MEF2D, MLX, TRAK1, PNPLA2, ADPRH, ILRUN, LYNX1, EZH1, ACSS2, DYNLL2, GOT2, DLST, AKAP1, HHATL,
ARHGAP27, WFS1, FAM50B, FBXW4, RAB6B, ACO2, KIF1C, SGCG, TMEM143, RSAD1, SPRYD3, COX10, SLC41A1, GOT1, NDUFA10, HADHB, BABAM2, DUSP22, CCDC9B, TMEM109, THRA, ACSS1, RILPL1, BSG, CDK18,
PPP1R13L, ATPAF1, ANKH, MYH14, SERPINB6, EIF4E3, SIRT2, SDHB, CKM, HADHA, CNNM4, PRKACA, DCAF8, ATP1A3, ADI1, TPCN1, MFN2, DELE1, NUDT16, INPP5K, ALS2CL, CPT1B, ISCA1, C6orf136, KLHL38,
TAPBPL, CRY2, ASB10, BCL7B, NDUFS2, PARVB, C3orf18, ZBTB47, TOMM40L, SLC25A4, COQ8A, TRIM54, HSPB8, HAX1, RPL3L, UBE2QL1, IPO13, PIGT, ASB8, AQP7, HIBADH, PLPBP, TBC1D17, CUEDC1, TMEM273,
CKMT2, GPRC5B, ZER1, TNIP1, PEBP1, ARHGEF37, OGDH, PHYH, URGCP, SIRT3, CHPT1, COQ6, MARCHF2, CRAT, FITM2, BCL2L13, ECHS1, CMC4, CLUH, PDHA1, HSF4, SLC27A1, MAP4, IVD, SH3RF2,
SGCA, RASSF4, VDAC1, CHMP3, LGALS3BP, TNS1, ATP1A2, SRL, ADSS1, MSRA, GHITM, SUCLG2, MYOM2, EPN2, DDO, VAMP2, TPPP, NDUFB10, LDAF1, FXN, SYPL1, PEBP4, SLC12A7, ADPRHL1, SLC8B1,
LDHD, EPS15L1, LMBRD1, TIMMDC1, LDB3, DBNDD2, REEP5, SLC25A28, PTP4A3, PMP22, CES2, MLIP, PCYT1A, PERM1, MRPS18B, IGIP, EFHD1, BLCAP, IQSEC1, ITGA7, AP3S2, NFIC, MINDY1, TTYH2, DRC4,
TMEM120A, ZHX2, DNAJA3, MDH2, LRRC20, MGLL, GSN, CTSD, TXNIP, MPC1, AK3, AIFM2, TEF, ALAS1, GPR157, GPD1L, PLPP7, RILP, BCS1L, FN3K, WDR37, CYTH1, MYZAP, PPTC7, NHERF2,
EEF1A2, CLIC5, CNBP, MAFK, ALAD, ACOT2, CHCHD4, IFNGR1, TOM1L2, CS, ABLIM3, MAP2K5, PGM5, CRYL1, TINAGL1, C1orf115, SBDS, EPM2A, SLC25A11, SLC25A30, SLC6A8, ECI2, SLC4A3, FBXO31, RGN,
ANXA11, COPS5, TNS2, SCN4B, UQCRC2, SNX1, OSBPL1A, UBE2G2, FAM120A, COPS7A, HCCS, BDH1, GYG1, FXR2, ADRB1, ST3GAL3, ABR, TP53INP2, CHKB-CPT1B, CLYBL, TCAP, NDRG4, ANAPC16, PDK2, PPP1R11,
HOOK2, SUCLG1, TMEM205, SORBS1, LYRM9, HLA-DMA, USP2, CSGALNACT1, RMDN1, EIF1B, WDR45, GRPEL1, MTFR1L, ACAD8, CRYM, DNAJC11, SLC2A4, PFKM, NDUFC1, ARAF, IDH3A, CYC1, MAF1, KCTD9, ACOX2,
DENND4B, NOP9, C6orf89, TMEM9B, CIPC, PTGDS, MOCS2, MRPL24, ECHDC2, SESN1, CD300LG, SDHD, SLC46A3, GLYR1, ACOT8, KANK2, TIMM21, SPG7, ATP6V1D, DMAC2, GNG7, LONRF2, CD74, MAOB, S100A1
